# L-ornithine catabolic process

Organism: Bos taurus
Source: Gene Ontology annotations
Aspect: biological process
Evidence codes: IEA electronic annotation

The chemical reactions and pathways resulting in the breakdown of L-ornithine.

Genes annotated directly (1):
- OTC (ornithine transcarbamylase): involved in, IEA

Identifier: GO:0006593
Synonyms: ornithine breakdown; ornithine catabolism; ornithine degradation
Parent terms: is a ornithine metabolic process; is a amino acid catabolic process; is a non-proteinogenic amino acid catabolic process
